Organism: Gallus gallus
Source: Gene Ontology annotations
Aspect: biological process
Evidence codes: IBA biological aspect of ancestor; IEA electronic annotation

Genes annotated directly: involved in, IBA; IEA (6):
- CHST7 (carbohydrate sulfotransferase 7)
- CHST1 (carbohydrate sulfotransferase 1)
- SUOX (sulfite oxidase)
- CHST2 (carbohydrate sulfotransferase 2)
- CHST3 (carbohydrate sulfotransferase 3)
- CHST6 (carbohydrate sulfotransferase 6)

Genes annotated directly: involved in, IEA (4):
- CHST9 (carbohydrate sulfotransferase 9)
- ARSG (arylsulfatase G)
- CHST8 (carbohydrate sulfotransferase 8)
- CDO1 (cysteine dioxygenase type 1)

Further genes annotated to more specific terms (158):
A0A8V0ZIN8 ACACA ACACB ACAT1 ACLY ACOT11 ACOT12 ACOT1L ACOT6 ACOT7 ACOT8 ACOT9 ACSL1 ACSL3 ACSL4 ACSL5 ACSL6 ACSM3 ACSM4 ACSM5 ACSS1A ACSS1B ACSS2 ADI1 ADO
AGXT AHCY AHCYL1 AHCYL2 APIP BAAT BCKDHA BCKDHB BHMT2 BLMH BPHL BTD CAMKMT CBS CHAC1 CHAC2 CNDP2 COQ5 CSAD CTH CTNS CYLY DBT DCAKD DGAT2
DLAT DLD DOT1L DPEP1 DPEP2 ELOVL4 ELOVL6 ELOVL7 ENOPH1 ENPP1 FAR1 GAMT GCDH GCLC GCLM GGT2 GGT5 GGT7 GNMT GPAT4 GPX1 GSR GSS GSTA2 GSTA3
GSTA4 GSTK1 GSTM2 GSTO2 GSTT1 HAGH HMGCR HMGCS1 HMGCS2 HNMT HPGDS ICMT KMT5A LIAS LOC100859645 LOC107050492 LOC107057318 LOC395611 LOC396380 LOC415852 LOC421740 LOC427933 LOC428872 LOC769841 MAT1A
MAT2B MAT2L MAT2L2 MCEE METTL16 MGST2 MLYCD MMACHC MPST MRI1 MTHFD1 MTHFR MTR MTRR MUT MVD MVK NUDT19 NUDT8 OGDH OXSM PANK2 PANK3 PANK4 PAPSS1
PAPSS2 PCCA PDHA2 PDHB PDHX PMVK PNMT PPCDC PPCS PTER RNMT SETD7 SETDB1 SLC19A2 SLC1A1 SLC1A2 SLC25A19 SLC5A6 SQOR SUCLG2 SULT SULT1B SULT1B1 SULT1E1 SULT2B1
SULT6B1 SULT6B1L TPK1 TPST2 TRMT10A TRMT10B TRMT10C TXNRD3

GO term: sulfur compound metabolic process
The chemical reactions and pathways involving the nonmetallic element sulfur or compounds that contain sulfur, such as the amino acids methionine and cysteine or the tripeptide glutathione.
Identifier: GO:0006790
Synonyms: sulfur metabolism; sulphur metabolic process; sulphur metabolism
Parent terms: is a metabolic process
Child terms with annotated genes: sulfur amino acid metabolic process (21); sulfate assimilation (2); acyl-CoA metabolic process (54); glutathione metabolic process (31); biotin metabolic process (2); lipoate metabolic process (1); coenzyme A metabolic process (13); sulfide oxidation (1); alkanesulfonate metabolic process (4); thiamine-containing compound metabolic process (3); sulfur compound biosynthetic process (60); sulfur compound catabolic process (20); S-adenosylmethionine metabolic process (27); 3'-phosphoadenosine 5'-phosphosulfate metabolic process (3); sulfation (12); hydrogen sulfide metabolic process (3)
